microRNA set: GO0048011 nerve growth factor receptor signaling pathway
Species: Mus musculus
Database: miEAA, miRWalk GO mature

microRNAs (14):
mmu-miR-15a-5p mmu-miR-190a-5p mmu-miR-149-5p mmu-miR-340-5p mmu-miR-541-5p mmu-miR-181a-5p mmu-miR-17-5p mmu-miR-26a-5p mmu-miR-758-3p mmu-miR-297a-5p mmu-miR-7b-5p mmu-miR-24-3p mmu-miR-34b-5p mmu-miR-425-5p
